Transcription factor: LCOR (ligand dependent nuclear receptor corepressor)
Species: Homo sapiens
Database: ChEA3 tissue library, cervix
Content: genes co-expressed with the factor in samples of this tissue

Co-expressed genes (299):
INO80D, CLMN, HYCC2, SMG1P1, TTN, LRIG2, GPATCH2L, BMS1P1, ANKRD36BP2, ANKRD36C, BMS1P22, SLC9A7, DUXAP9, RP11-453N18.1, TMEM161B, NFAT5, WDFY3, PCNX1, SMG1P5, SLC25A16, ZNF780A, CCDC171, TIMM23B, PHF20L1, ZNF562,
RP11-124L9.2, BRCA2, MTBP, TEX9, ANKRD36, ANKRD18A, OPHN1, RALGAPA1, ZNF529, PUS7L, SMG1P6, SMG1, RC3H1, SHPRH, ATAD2B, DMXL2, KMT2C, RASGRP1, CCDC144BP, NCBP3, CEP192, BIRC6, ERCC6L2, UBE3A, PLEKHA1,
NBEAL1, HSD17B2, SYNE2, EFCAB6, ZNF675, RP11-1023L17.1, SMG1P7, RIF1, CTD-2311M21.2, ATP10B, CHD1, DDHD1, RALGAPA2, EDRF1, NABP1, USP31, INTU, CCNT2, GUSBP2, SPECC1L, TAS2R30, SMG1P3, ZNF280D, B4GALNT2, DGKH,
ANKRD36B, SMG1P4, GPR135, CSPG4P12, BCLAF3, MTHFD1P1, PHC3, NOTCH2NLA, GARNL3, AC156455.2, SMG1P2, PTEN, ALG10, TAOK1, GDAP2, SKINT1L, NF1, UHRF2, GAN, TNPO1P1, MGA, PRR14L, RGPD5, GEN1, DOP1A,
CCDC122, TACR1, TAB3, CYB5R4, ZNF471, LRRC37B, SREK1, FRYL, SETX, TAS2R19, ORC4, AP000347.2, VPS13A, ULK4, SLC22A25, RP11-176H8.1, CFLAR, EFCAB13, VPS13C, CYP46A1, POLQ, CLASP2, USP34, LRRC37A2, AP004289.1,
ZNF417, GTF2IP20, HELLS, SFT2D2, ATR, KDM6A, VPS8, EFCAB3, RP11-603K19.1, LRP2BP, THADA, GPR22, SNX18P3, NPIPB4, TAS2R31, ZNF493, MAP3K2, ATM, CFAP69, DDX18P1, AGO3, CTD-2560C21.1, RP11-646I6.3, UBR3, RBM25,
HERC2P9, AP004290.1, POU5F2, RP11-488L18.4, LDHAL6B, UTRN, ETNK1, VPS13B, LCLAT1, HSPBAP1, ZNF462, L3HYPDH, DICER1, SLF2, PAPLN, ARMC8, USP3, PFN1P2, RP11-472I20.6, SSH2, PHLPP2, BDP1, LCORL, TAS2R18P, RP11-39E3.5,
RP11-177N22.2, RP11-680L20.1, METTL8, FAM228B, RP11-726G1.1, AC005042.2, PCNX4, RP11-475E11.2, SRMP2, SCAI, CEP43, ZNF37BP, GS1-165B14.2, RGPD8, TAS2R15P, POC1B, OCLN, DCP2, N4BP2L2, REV3L, SNRPCP4, CCDC14, GK5, YPEL4, TNRC6B,
ALMS1, VPS26BP1, LDHAL6CP, HERC1, TULP4, ARK2N, LRRC37A17P, RP11-107K17.2, RBM22P4, GLS, RP11-420K10.1, PHB1P12, AKAP13, CEP83, STAG3, ZFPM2, DST, SMCHD1, AP004289.2, L3MBTL1, GAPDHP42, IGFL4, CRLF3, MPV17L, SRGAP3,
AFDN, SPICE1, TAS2R50, BX004987.1, DDX18P5, STX17, RP11-173G21.1, RP11-39E3.4, ZNF559, RP11-406H23.5, TTBK2, RP11-491H9.3, KDM4C, ARID2, MON2, BRIP1, MCM8, CEP78, ZNF721, TIAM2, EFHC1, RPSAP51, ZNF81, FRK, MAP3K1,
GAPDHP39, METTL15, RP11-252A24.2, TMEM14EP, POTEC, GSTM3P2, LRRC37A4P, RP11-1264N5.1, DGKE, NAIP, RP11-347C12.1, MDN1, NHLRC2, MDM2, GSTM2, SMC6, RP3-453I5.2, RP11-1070B7.3, BRWD1, CYP51A1P3, CASP8AP2, AP000769.1, FAM135A, FANCM, MCPH1,
CHD9, RBBP4P1, RP11-33B1.1, IL17RA, AC092881.1, AC097721.1, HAPSTR1, TMEM182, SMAD2, RP11-556O9.4, ORC6, RUFY2, TAS2R46, ARHGEF28, CFAP44, BDH1, FBXL20, AP000925.2, SARM1, RPAP2, ZNG1F, HELZ, RP11-767L7.1, KNOP1P2
